proteasome-mediated ubiquitin-dependent protein catabolic process
Mus musculus, miEAA, miRPathDB GO Biological process mature

microRNAs (2):
mmu-miR-1960 mmu-miR-682
